# STK26 (serine/threonine kinase 26)

Organism: Homo sapiens
Source: KEA3, STRING.bind library
Content: physical partners from STRING

Interacting proteins (21):
PPP2CB, PPP2CA, TAOK1, WDR64, STRN4, CAB39, CAB39L, STRIP2, RIPOR1, STRN3, STK24, SLMAP, MOB4, STK25, CTTNBP2NL, PDCD10, DYNLL1, PPP2R1A, CTTNBP2, SIKE1, STRN
